KHDRBS2 (Homo sapiens): relations recorded in curated interaction databases

KHDRBS2 interacts with ACAA1 (IntAct/BioGRID) [PMID 28514442, 33961781]; ACAD11 (IntAct/BioGRID) [PMID 28514442, 33961781]; ACOX1 (IntAct/BioGRID) [PMID 28514442, 33961781]; AEN (IntAct/BioGRID) [PMID 25416956]; ARID2 (BioGRID) [PMID 17643375]; ATG7 (IntAct/BioGRID) [PMID 28514442, 33961781]; ATXN2 (BioGRID) [PMID 26344197]; AURKA (IntAct/BioGRID) [PMID 28514442]; BAHD1 (IntAct/BioGRID) [PMID 32296183]; BMP7 (IntAct/BioGRID) [PMID 32296183]; BTRC (IntAct/BioGRID) [PMID 28514442, 33961781]; CAPG (IntAct/BioGRID) [PMID 28514442, 33961781]; CATSPER1 (IntAct/BioGRID) [PMID 25416956, 32296183]; CBX4 (IntAct) [PMID 21282530]; CHTOP (IntAct/BioGRID) [PMID 25416956, 32296183]; CIRBP (IntAct/BioGRID) [PMID 25416956, 31515488]; CNNM3 (IntAct/BioGRID) [PMID 32296183]; COP1 (IntAct/BioGRID) [PMID 28514442, 33961781]; CRBN (IntAct/BioGRID) [PMID 28514442, 33961781]; CTC1 (IntAct/BioGRID) [PMID 28514442, 33961781]; CUL1 (IntAct/BioGRID) [PMID 28514442, 33961781]; DALRD3 (IntAct/BioGRID) [PMID 32296183]; DDX17 (BioGRID) [PMID 17643375]; DDX43 (BioGRID) [PMID 26344197]; DDX5 (BioGRID) [PMID 17643375].
KHDRBS2 interacts with DEK (BioGRID) [PMID 17643375]; DOCK2 (IntAct/BioGRID) [PMID 25416956, 32296183]; DSG1 (BioGRID) [PMID 17643375]; EHBP1 (BioGRID) [PMID 17643375]; EWSR1 (IntAct/BioGRID/HPRD) [PMID 16189514, 31515488]; FBXO11 (BioGRID) [PMID 33961781]; FBXW11 (IntAct/BioGRID) [PMID 17643375, 28514442, 33961781]; FGA (BioGRID) [PMID 17643375]; FGB (BioGRID) [PMID 17643375]; FGG (BioGRID) [PMID 17643375]; FOXA3 (IntAct/BioGRID) [PMID 28514442, 33961781]; FOXD4L3 (IntAct/BioGRID) [PMID 32296183]; GATD1 (BioGRID) [PMID 33961781]; GNPDA1 (HPRD) [PMID 16189514]; GRAP2 (IntAct/BioGRID) [PMID 27107012]; GRB2 (HPRD) [PMID 10077576]; HBZ (IntAct/BioGRID) [PMID 25416956, 31515488]; HHEX (IntAct/BioGRID) [PMID 32296183]; HNRNPA0 (BioGRID) [PMID 17643375, 34133714]; HNRNPA1 (BioGRID) [PMID 17643375]; HNRNPA2B1 (BioGRID) [PMID 17643375]; HNRNPC (BioGRID) [PMID 17643375]; HNRNPD (BioGRID) [PMID 17643375]; HNRNPDL (BioGRID) [PMID 17643375]; HNRNPH1 (BioGRID) [PMID 17643375].
KHDRBS2 interacts with HNRNPH3 (BioGRID) [PMID 17643375]; HNRNPK (IntAct/BioGRID/HPRD) [PMID 16189514, 17643375, 30886144, 32296183, 34133714]; HNRNPL (BioGRID) [PMID 17643375]; HNRNPLL (BioGRID) [PMID 26871637]; HNRNPR (IntAct/BioGRID) [PMID 17643375, 25416956, 26344197, 34133714]; HNRNPUL2 (BioGRID) [PMID 17643375]; HRNR (BioGRID) [PMID 17643375]; HSP90AB1 (BioGRID) [PMID 17643375]; IGF2BP1 (BioGRID) [PMID 17643375]; IGF2BP3 (BioGRID) [PMID 17643375]; ILF2 (BioGRID) [PMID 17643375]; ILF3 (BioGRID) [PMID 17643375]; KHDRBS1 (IntAct/BioGRID) [PMID 17643375, 28514442, 31413325, 33961781]; KHDRBS3 (IntAct/BioGRID) [PMID 16189514, 17643375, 28514442, 32296183, 33961781, 34133714]; KIF20A (BioGRID) [PMID 31586073]; KLHL42 (IntAct/BioGRID) [PMID 28514442, 33961781]; LINC01018 (BioGRID) [PMID 25416956]; LMNTD2 (IntAct/BioGRID) [PMID 32296183]; LNX1 (IntAct/BioGRID) [PMID 32296183]; LRRC15 (BioGRID) [PMID 17643375]; LYN (BioGRID) [PMID 23503679]; MAPK3 (IntAct/BioGRID) [PMID 28514442, 33961781]; MOV10 (BioGRID) [PMID 17643375]; MRPS27 (BioGRID) [PMID 17643375]; MSI2 (BioGRID) [PMID 34133714].
KHDRBS2 interacts with MTA1 (IntAct/BioGRID) [PMID 25416956]; MVK (IntAct/BioGRID) [PMID 28514442, 33961781]; NABP1 (IntAct/BioGRID) [PMID 25416956]; NAGK (IntAct/BioGRID) [PMID 28514442, 33961781]; NCOA5 (BioGRID) [PMID 25416956, 32296183]; NHSL3 (BioGRID) [PMID 33961781]; NPDC1 (IntAct/BioGRID) [PMID 25416956, 32296183]; NUSAP1 (BioGRID) [PMID 17643375]; PLCG1 (IntAct/BioGRID) [PMID 28514442, 33961781]; PRMT1 (BioGRID/HPRD) [PMID 12529443, 17643375]; PRMT5 (BioGRID) [PMID 17643375]; PRPF31 (IntAct/BioGRID) [PMID 25416956, 25910212, 27107012]; PRR3 (IntAct/BioGRID) [PMID 25416956, 32296183]; PSMD14 (BioGRID) [PMID 30745168]; PSMF1 (IntAct/BioGRID) [PMID 27107012]; PTCH1 (BioGRID) [PMID 26885983]; PTER (IntAct/BioGRID) [PMID 28514442, 33961781]; PTK6 (IntAct/BioGRID) [PMID 25416956, 31515488]; RBFOX2 (BioGRID) [PMID 34133714]; RBM10 (IntAct/BioGRID) [PMID 26871637]; RBM14 (IntAct/BioGRID) [PMID 32296183]; RBM3 (IntAct/BioGRID) [PMID 25416956, 29892012, 31515488, 32296183]; RBM39 (BioGRID) [PMID 17643375]; RBMX (IntAct/BioGRID/HPRD) [PMID 16189514, 17643375, 25416956, 27107012, 32296183, 34133714]; RBMY1A1 (IntAct) [PMID 30886144].
KHDRBS2 interacts with RBMY1F (IntAct) [PMID 30886144]; RBMY1J (IntAct) [PMID 30886144]; RFC3 (IntAct/BioGRID) [PMID 32296183]; RPAP2 (BioGRID) [PMID 17643375]; RPP30 (BioGRID) [PMID 34133714]; RPS3 (BioGRID) [PMID 17643375]; SAFB (BioGRID) [PMID 17643375]; SDCBP (IntAct/BioGRID) [PMID 25416956, 32296183]; SF1 (BioGRID) [PMID 34133714]; SF3B4 (BioGRID) [PMID 34133714]; SPG7 (IntAct/BioGRID) [PMID 25416956]; SULT1A3 (IntAct/BioGRID) [PMID 25416956]; SULT1A4 (BioGRID) [PMID 25416956]; SUPT5H (IntAct/BioGRID) [PMID 28514442, 33961781]; SUZ12 (IntAct/BioGRID) [PMID 28514442, 33961781]; SYNCRIP (BioGRID) [PMID 17643375, 26344197]; TAF3 (BioGRID) [PMID 17643375]; TARDBP (BioGRID) [PMID 17643375]; TMEM14B (IntAct/BioGRID) [PMID 21516116]; TYK2 (IntAct/BioGRID) [PMID 21516116, 25416956, 32296183]; TYMSOS (IntAct/BioGRID) [PMID 25416956]; UBE2I (BioGRID) [PMID 34133714]; USP7 (IntAct/BioGRID) [PMID 28514442, 33961781]; WDR45B (IntAct/BioGRID) [PMID 28514442, 33961781]; WDR77 (BioGRID) [PMID 17643375].
KHDRBS2 interacts with YBX1 (BioGRID) [PMID 17643375]; YRDC (IntAct/BioGRID) [PMID 28514442, 33961781]; YTHDC1 (IntAct/BioGRID/HPRD) [PMID 15345239, 25416956, 32296183, 34133714]; ZFC3H1 (IntAct/BioGRID) [PMID 25416956]; ZNF497 (IntAct/BioGRID) [PMID 32296183]; ZNF581 (IntAct/BioGRID) [PMID 32296183]; ZNF688 (BioGRID) [PMID 26871637]; ZNF785 (BioGRID) [PMID 26871637]; ZNF837 (IntAct/BioGRID) [PMID 32296183].